# HOS

Organism: Homo sapiens
Source: Harmonizome dataset CCLE Cell Line Gene CNV Profiles
Set type: cell line
Association: gene-cell line associations by copy number variation of gene across cell lines
Measurement: copy number variation by microarray

High copy number (720):
TBC1D3P5, PPP1R2C, MIR4522, WSB1, KSR1, CASK, GRIK4, MPZL3, MPZL2, SCN2B, JAML, CD3E, CD3D, CD3G, UBE4A, ATP5MG, SCN4B, TECTA, MIR4493, HSPA8, BSX, LOC341056, CLMP, ZNF202, GRAMD1B,
SCN3B, LGALS9, MMUT, PAFAH1B2, SIK3, GPR82, LYRM9, USP9X, NYX, DDX3X, GPR34, TLCD5, POU2F3, LOC649133, ARHGEF12, S100A4, S100A2, S100A3, OAF, GLYATL3, CENATAC, FOXR1, LOC100131626, TTC36, TMEM25,
TMPRSS4, IL10RA, JHY, CRTAM, CENPQ, NOS2, NDP, MAOA, MAOB, DUSP21, KMT2A, UBASH3B, SMIM35, KIF13A, KCND1, GRIPAP1, GPKOW, PRAF2, KRABD4, TFE3, OTUD5, WDR45, CCDC120, DIPK2B, S100A9,
UACA, FTSJ1, PLP2, MAGIX, SYP, PRICKLE3, PORCN, SLC38A5, ERAS, PQBP1, TIMM17B, PCSK1N, PIM2, SLC35A2, FUNDC1, S100A8, S100A12, UGT2B17, COLCA1, POU2AF3, CHST7, ZNF81, PAGE1, DGKK, PPP1R3F,
GAGE7, WAS, GLOD5, SSX5, GAGE12H, TBC1D25, GAGE12I, HDAC6, EBP, SUV39H1, GAGE2D, GAGE12B, GAGE12C, GAGE2E, GAGE2A, GAGE2B, GAGE2C, GAGE1, WDR13, GATA1, GAGE6, GAGE4, GAGE5, FOXP3, GAGE12G,
GAGE12F, RBM3, GAGE12J, GAGE8, GAGE13, GAGE12E, GAGE12D, EFHC2, ZNF182, ZNF630, ADAMTS7P1, GOLGA6L10, ARSL, UXT, ZNF674-AS1, CXXC1P1, SLC9A7, UXT-AS1, LINC01545, RP2, RGN, PAGE4, AKAP4, CCNB3, SSX3,
SSX1, CCDC22, ARSH, ARSD, ZNF41, CFP, ELK1, ZNF674, RBM10, ZNF157, MIR4769, NDUFB11, CDK16, JADE3, SNORA11C, ARAF, USP11, TIMP1, INE1, UBA1, USP27X, MIR501, MIR362, MIR500B, MIR502,
MIR532, MIR660, MIR500A, USP27X-DT, MIR188, CACNA1F, KDM6A, LTAP1, HAX1, ATP8B2, AQP10, UBAP2L, CFAP141, MIR190B, TPM3, PRKX, IL6R, MXRA5, LINC01546, ARSF, LCE4A, KPLCE, LCE2A, MIR204, LCE2D,
LCE3A, LCE2B, LCE2C, SESTD1, SYN1, CLCN5, CRTC2, RAB13, DENND4B, RPS27, CREB3L4, SLC39A1, JTB, GATAD2B, SLC27A3, ILF2, NPR1, SNAPIN, SMC5-DT, LCE1F, KPRP, CHTOP, S100A1, S100A14, S100A13,
S100A16, CFAP95-DT, CFAP95, PTAR1, CEMIP2, C9orf57, GDA, BANCR, GYG2, MAMDC2-AS1, SSX6P, APAF1, IKBIP, INTS3, NUP210L, LCE5A, CRCT1, LCE3E, CRNN, LCE3D, KLF9, SMC5, SLC16A14, SP140, ABHD17B,
MAMDC2, ZFAND5, ZNF365, C9orf85, ENTREP1, S100A7P3, S100A7A, RASEF, HLA-DRB5, S100A7, RFK, RPSAP9, S100A6, TMC1, FLG, FLG2, TLE4, TRPM3, USP40, SP110, MIR548AU, HLA-DRB1, ALDH1A1, S100A5, FOXB2,
IRF4, NMRK1, HJURP, MSL3B, UGT1A1, LOC100286922, COPS7B, MIR1471, NPPC, PDE6D, PTMA, UBQLN1, OSTF1, IDNK, SCARNA6, SCARNA5, ATG16L1, SP100, TLE1, CARNMT1, C9orf40, B3GNT7, ARMC9, MIR4777, DNER,
PSAT1, ZNF217, ARL4C, HLA-DRB6, SAG, DGKD, VPS13A-AS1, RORB, SPRR1A, SPRR4, TRIP12, SPRR2C, SPRR2G, LELP1, LORICRIN, PRR9, GCNT1, PCA3, VPS13A, CD248, PRUNE2, SPP2, LOC285768, PID1, SLC29A2,
B3GNT1, RIN1, BRMS1, LOC151475, CAB39, HTR2B, PSMD1, C2orf72, RPTN, TCHHL1, S100A11, TCHH, HRNR, GNA14, LINC00471, MIR5001, EIF4E2, NUCLEOLIN, RHAG, SNORD82, NMUR1, SNORA75, SNORD20, CRISP3, CRISP2,
PGK2, SNORC, NEU2, LOC151484, GPR55, INPP5D, NGEF, SPATA3-AS1, SPATA3, SPATA31D3, SPATA31D1, SPATA31D5P, SPATA31D4, FBXO36, SPRR2F, HUS1B, ITM2C, TRPM6, DNAJB3P, UGT1A3, ANKRD36B, TEX44, SPRR1B, SPRR3, SMCP,
LCE6A, LCE1C, IVL, PGLYRP3, PGLYRP4, NDUFA10, KLC2, RAB1B, AGTPBP1, LCE1A, LCE1B, SPRR2D, SPRR2A, SPRR2B, MIR4269, LOC150935, S100A10, LOC100132111, THEM4, THEM5, C2CD4D, TIGD1, LINGO4, RORC, TDRKH,
RIIAD1, OAZ3, MIR7-1, RMI1, HNRNPK, C6orf141, QNG1, MRPL9, GKAP1, FRMD3, GOLM1, SPRR2E, PRR21, OR6B3, OR6B2, MIR4786, OTOS, COPS9, MIR554, CGN, TUFT1, UGT1A6, UGT1A5, UGT1A7, UGT1A4,
UGT1A10, UGT1A9, EPHA5, TMEM151A, YIF1A, CNIH2, PACS1, DEFB114, DEFB113, DEFB133, CRISP1, ACKR3, SLC28A3, SF3B4, MTMR11, ECEL1, ALPI, PWRN2, PP14571, MIR149, UGT1A8, CHRND, CHRNG, MRPL11, NPAS4,
PRSS56, MIR2467, MGC16025, MMP7, CELF3, SNX27, MTERF4, C1orf56, MLLT11, CDC42SE1, SEMA6C, TIPE2, LYSMD1, PPP1R7, GABPB2, CEP78, FLJ20518, TRPM8, NAA35, PCSK5, ANXA1, DEFB110, DEFB112, LOC389765, TSHZ2,
GPC1, LOC200772, DUSP28, MIR4441, RNPEPL1, CAPN10, ANKMY1, GPR35, USP17L8, OTUD7B, SETDB1, GBX2, AQP12B, DRC11, EFHD1, CERS2, ANXA9, MINDY1, BNIPL, PRUNE1, SNED1, CD99, LINC00102, CD99P1, MMP20,
XG, ZDHHC24, CCDC87, CTSF, ACTN3, TWIST2, FLJ43879, STK25, AKAP17A, ASMT, SEPTIN2, SELENBP1, TNFAIP8L2-SCNM1, SCNM1, ASB1, ANO7, PASK, HDLBP, GRAPL, OR4C46, MAB21L4, AGXT, KDM1B, BBS1, NTRK2,
IFT54, AQP12A, PSMB4, ASB18, VPS72, TMOD4, H2BC21, H2AC21, H2AC20, PLEKHO1, PLCXD1, GTPBP6, AGAP1, DHRSX, ZBED1, RBM4B, HDGFL1, FARP2, MIR548A1, SPTBN2, PSMD4, ZNF687, PI4KB, RFX5, PIP5K1A,
LINC01107, TFAP2B, TFAP2D, SH3BP4, RBM44, LRRFIP1, LINC00685, OR4A5, NHLRC1, TPMT, PANX3, FYRD1, MIR4440, PRPF3, C1orf54, ANP32E, APH1A, CA14, CIART, LCE3B, COL6A3, PELI3, KCNJ13, POGZ, SPA17,
NRSN1, SIAE, BOLA1, SV2A, KIF27, RBM4, RBM14-RBM4, CCS, RBM14, RAMP1, VPS45, CSF2RA, SLC25A6, MIR3690, ASMTL-AS1, IL3RA, CRLF2, MLPH, DPP3, RNF144B, LOC643387, HES6, FALEC, ECM1, EXOC2,
OR8B12, PER2, PRLH, RAB17, PPP2R3B, LOC151174, ILKAP, OR8A1, HDAC4, SPACA5B, CTSK, MRPS21, COPS8, LRFN4, RCE1, ESPNL, TOP6BL, GIGYF2, UBE2F, CTSS, ENSA, GOLPH3L, SCLY, UBE2F-SCLY, HORMAD1,
ADAMTSL4, MCL1, MIR4257, PRKACG, ASMTL, P2RY8, FXN, TMEM252, KLHL30, SHOX, PDCD1, RTP5, PABIR1, TARS2, RPRD2, ALPG, MIR548AA2, MIR548D2, SPACA5, DIS3L2, SYT12, KIF1A, DEK, ROBO4, ROBO3,
ESAM, VSIG2, MSANTD2, LOC728323, ECEL1P2, VWA5A, C11orf86, TMEM218, SORL1, HEPACAM, HEPN1, THAP4, CCDC15, NRGN, LOC388692, ABT1, BOK, CAP2, PKNOX2, FAM66E, RHOD, PC, HMGN4, LECT2, APOA5,
RORA, FAM8A1, ZNF322, SC5D, SLC37A2, LCE1E, PGM5, DDAH1, HCG11, LOC285819, BTN1A1, BTN2A1, APOA4, APOC3, APOA1, FBXL21P, ZPR1, BUD13, NUP153, LINC00240, H2BC20P, FAM86C2P, GUSBP2, BTN3A3, DTYMK,
ATG4B, GNAQ, UNC93B1, SSH3, ANKRD13D, GRK2, LCE1D, PIP5K1B, NUDT8, MIR4691, TCIRG1, ALDH3B1, NDUFS8, POLD4, KDM2A, ING5, TBC1D10C, PPP1CA, CARNS1, NEU4

Low copy number (560):
HPCAL1, ENTPD3-AS1, PTS, HCN3, FDPS, PKLR, CLK2, ENTREP3, SCAMP3, RUSC1, RUSC1-AS1, MIR555, ATP13A4, LOC339298, FRS2, CHRNB2, PPP2CA, KRTCAP2, MIR92B, THBS3, MUC1, MTX1, TRIM46, MIR4258, CKS1B,
SHC1, PYGO2, LOC100505666, EFNA3, EFNA4, DCST1, ZBTB7B, ADAM15, DCST2, EFNA1, PMVK, PBXIP1, ADAR, SEMA4A, SLC25A44, TRAF4, NEK8, TLCD1, SNORD4B, SNORD42A, SLC50A1, DPM3, ASH1L, MTAP, SHE,
UBE2Q1, TDRD10, FAM13A, LENEP, FLAD1, POU5F1P4, CYS1, KLF11, LOC100506274, PCCB, GRHL1, LSAMP, BLTP2, SDF2, PROCA1, SUPT6H, RAB34, RPL23A, SNORD42B, SNORD4A, GBA1, DYNC1H1, GBA1LP, SCARNA4, SNORA80E,
SYT11, RIT1, RXFP4, KHDC4, ARHGEF2, SSR2, NBPF4, ERAL1, MIR4732, MIR451A, MIR144, MIR451B, MSTO1, GRIK2, CMKLR1, DPP6, YY1AP1, GON4L, ASH1L-AS1, RRM2, MIR4261, LAMTOR2, MEX3A, RAB25, UBQLN4,
PHF12, DHRS13, FLOT2, LINC00570, PDIA6, ATP6V1C2, SLC66A3, KCNF1, SNORA80B, ODC1, FAM222B, KCNN3, HERC2, ID2, KIDINS220, CPSF3, ITGB1BP1, IAH1, ABHD15, TP53I13, GIT1, CORO6, MIR423, MIR3184, NSRP1,
SLC6A4, BLMH, GOSR1, LMNA, MYO18A, PIPOX, CRYBA1, CIMIP5, E2F6, MIR4429, CFAP46, TUSC7, MBOAT2, DSCR4, DSCR8, DSCR10, ADAM17, YWHAQ, ANKRD13B, TMIGD1, TBC1D29P, CPD, SEZ6, FLJ33534, ROCK2,
GREB1, CCT8L2, MACC1-AS1, MACC1, PLA2G10, ITGB8, CRLF3, EFCAB5, SH3GL1P2, RARB, DSCR9, NUFIP2, ARGFXP2, RHOT1, ST8SIA1, TMEM98, MIR632, C17orf75, RAD51D, NLE1, FNDC8, SLC35G3, UNC45B, SLFN12L, TTC3,
VPS26C, MIR4523, HOXA11-AS, HOXA13, HOTTIP, HOXA11, EVX1, TPTEP1, RAPGEF5, PSMD11, CDK5R1, LRRC37BP1, KCNJ15, PODXL, CCL2, CCL11, CCL8, ZNF207, LUZP6, MTPN, LIG3, ZNF830, CCT6B, RAD51L3-RFFL, RFFL,
TMEM132E-DT, FMC1-LUC7L2, LUC7L2, LOC100129148, TRIM24, ZC3HAV1, IFT56, TMEM213, ZC3HAV1L, FMC1, KLRG2, CLEC2L, AKR1D1, MIR4468, ZYX, FAM131B, SOFU1, KEL, TRPV5, OR6V1, OR6W1P, OR9A2, EPHB6, TAS2R40, CASP2,
TMEM139, GSTK1, CLCN1, FAM180A, MIR490, TAS2R41, TAS2R60, STRA8, OR2A5, SLFN5, EPHA1, OR2A25, OR2A12, OR2A2, OR2A14, SUZ12, SH3GL1P1, LRRC37B, NOL10, ADCK2, NDUFB2, NDUFB2-AS1, ARHGEF34P, OR2A7, MKRN1,
SVOPL, KCNJ6, CCL7, AA06, SPACA3, JAZF1-AS1, MYO1D, PRSS37, INSIG1, CNPY1, SHH, PAXIP1-DT, HTR5A-AS1, TMEM132E, KIAA1549, TRPV6, STMP1, FLJ40288, TAX1BP1, OR9A4, CLEC5A, MRPS33, USP22, UBN2, SLFN11,
RHBDL3, ATP6V0A4, CTIF, DENND2A, DYRK1A, CREB3L2, LOC100130880, SLC37A3, TEFM, DPRXP4, ADAP2, LINC00298, EN2, SSBP1, WEE2-AS1, WEE2, DENND11, TAOK1, TAS2R3, TAS2R5, TAS2R4, PEX12, SLFN14, SNORD7, FOXN3,
LOC285889, SSH2, PAXIP1, PAXIP1-AS2, RNF32, RNF32-DT, LINC00244, HTR5A, SLC13A4, TAS2R38, NOBOX, SLFN12, MNX1-AS1, MNX1, MOXD2P, MIR153-2, COPRS, UTP6, PTN, MIR4733, ATAD5, RNF135, CCL13, CCL1, LMBR1,
AGK, HIBADH, LINC00299, PRSS58, TNFRSF19, AP2B1, HIPK2, DNAH11, USP17L24, USP17L17, USP17L19, USP17L29, USP17L28, USP17L26, USP17L22, USP17L20, USP17L25, USP17L27, USP17L6P, USP17L15, USP17L13, USP17L12, USP17L9P, USP17L5, USP17L30,
USP17L21, USP17L18, USP17L10, USP17L11, SPATA31A1, SLFN13, UBE3C, LOC93432, MIR548I2, AKR1B1, ARHGEF5, NOM1, DIAPH2, RAB19, LINC00996, RARRES2, REPIN1, LOC728743, ZNF775, ZBED10P, LRRC61, GIMAP8, GIMAP7, GIMAP4, GIMAP6,
GIMAP1, GIMAP1-GIMAP5, GIMAP5, GIMAP2, GAS2L2, MMP28, PGBDF, RASL10B, TAF15, TMEM176B, TMEM176A, KCNH2, ABCB8, ASIC3, TMUB1, TAS2R39, STEAP1B, DNAJB6, PIP, CNOT4, ZNF786, ZNF425, ZNF398, BPGM, AKR1B10,
AKR1B15, GBX1, ASB10, PRKAG2-AS1, FABP5P3, LINC01003, ZNF467, KRABD3, SSPOP, WDR86-AS1, CRYGN, MIR3907, RHEB, WDR86, MIR671, SMARCD3, CHPF2, ABCF2, ZNF518B, DRD5, MIR3138, ZNF783, ZNF746, ZNF777, ZNF212,
HMX1, LOC650293, MIR365B, MIR4725, MIR193A, DGKI, HTRA3, TRMT44, ACTR3C, TMEM140, CYREN, CALD1, MIR5707, FASTK, AOC1, ZNF282, C7orf33, SLC35B4, XRCC2, SLIT2-IT1, NUB1, LOC349160, MIR595, LOC155060, WDR1,
PDIA4, CHRM2, ACOX3, AGBL3, MIR218-1, GALNT11, ACTR3B, SUZ12P1, LINC-PINT, PACRGL, AGAP3, ZNF767P, NUP205, RGS6, MIR4724, TPK1, PPP2R2C, SLC4A2, CDK5, JAZF1, ATG9B, BRAF, ESYT2, OR6B1, OR2F1,
OR2F2, LOC100505912, TAF1B, GPR78, RBM33, PNPLA4, C1QTNF7, MIR5091, LINC01096, LINC01097, NKX3-2, CPEB2, LINC00689, CUL1, DYNC2I1, CLNK, DAP3, CPZ, MIR663AHG, MIR663A, MIR548F4, MSTO2P, CDC73, SYN3, LINC01085,
CC2D2A, ZBED11, CD38, BOD1L1, CPEB2-DT, FGFBP2, FGFBP1, TAPT1-AS1, TAPT1, LAP3, MED28, CLRN2, HSF2BP, GALNTL5, MKLN1, ADGRA3, KMT2C, CREB5, RAB11FIP4, KCNIP4-IT1, LRGUK, FBXL5, BST1, DCAF16, QDPR,
ATP6V0E2, GBA3, HS3ST1, MIR572, SH3TC1, TJP2, OMG, EVI2B, EVI2A, NCAPG, ASAP2, ZNF862, ATP6V0E2-AS1, EZH2, ARHGEF35, FAM184B, PPARGC1A, HSP90AB2P, EPHA1-AS1, ERG, NCAPG2, DAZ2, LOC100506585, LINC01194, RAB28,
PRKAG2, SLIT2, FAM86B2, LCORL, LDB2, TCAF2, NF1, PROM1, DNAJC24, LMTK1
